Organism: Homo sapiens
Source: DoRothEA
Confidence scale: A (highest, curated) to E (lowest, predicted from motifs or co-expression)

Confidence C, positive mode of regulation (47):
- ACACB (acetyl-CoA carboxylase beta)
- ACTC1 (actin alpha cardiac muscle 1)
- ADCY9 (adenylate cyclase 9)
- ARHGAP10 (Rho GTPase activating protein 10)
- BOC (BOC cell adhesion associated, oncogene regulated)
- BRD4 (bromodomain containing 4)
- CUEDC1 (CUE domain containing 1)
- DES (desmin)
- DIP2C (DIP2 acetate--CoA ligase C (putative))
- ECE1 (endothelin converting enzyme 1)
- EXOC4 (exocyst complex component 4)
- FMN1 (formin 1)
- FRMD3 (FERM domain containing 3)
- FYN (FYN proto-oncogene, Src family tyrosine kinase)
- HDAC4 (histone deacetylase 4)
- IGF2R (insulin like growth factor 2 receptor)
- ITGB5 (integrin subunit beta 5)
- KALRN (kalirin RhoGEF kinase)
- KCNJ15 (potassium inwardly rectifying channel subfamily J member 15)
- KCNMA1 (potassium calcium-activated channel subfamily M alpha 1)
- KIF1A (kinesin family member 1A)
- LIMCH1 (LIM and calponin homology domains 1)
- MDGA1 (MAM domain containing glycosylphosphatidylinositol anchor 1)
- MDS2 (myelodysplastic syndrome 2 translocation associated)
- MED15 (mediator complex subunit 15)
- MEGF10 (multiple EGF like domains 10)
- MTHFD1L (methylenetetrahydrofolate dehydrogenase (NADP+ dependent) 1 like)
- NIBAN2 (niban apoptosis regulator 2)
- PEPD (peptidase D)
- PLEKHA6 (pleckstrin homology domain containing A6)
- PPM1H (protein phosphatase, Mg2+/Mn2+ dependent 1H)
- PRKCH (protein kinase C eta)
- PRR5 (proline rich 5)
- PRRC2B (proline rich coiled-coil 2B)
- RALGDS (ral guanine nucleotide dissociation stimulator)
- RARA (retinoic acid receptor alpha)
- RBFOX1 (RNA binding fox-1 homolog 1)
- SEPTIN9 (septin 9)
- SH3PXD2A (SH3 and PX domains 2A)
- SLC22A23 (solute carrier family 22 member 23)
- SVIL (supervillin)
- SYNJ2 (synaptojanin 2)
- TACC2 (transforming acidic coiled-coil containing protein 2)
- TBC1D1 (TBC1 domain family member 1)
- TMCC3 (transmembrane and coiled-coil domain family 3)
- ZDHHC14 (zDHHC palmitoyltransferase 14)
- ZFAT (zinc finger and AT-hook domain containing)

Transcription factor: MYOD1 (myogenic differentiation 1)
